Organism: Macaca mulatta
Source: Gene Ontology annotations
Aspect: molecular function
Evidence codes: IEA electronic annotation

Genes annotated directly (1):
- CTH (cystathionine gamma-lyase): enables, IEA

GO term: L-cystine L-cysteine-lyase (deaminating) activity
Catalysis of the reaction: L-cystine + H2O = S-sulfanyl-L-cysteine + pyruvate + NH4+.
Identifier: GO:0044540
Parent terms: is a carbon-sulfur lyase activity
